Organism: Homo sapiens
Source: miEAA, miRTarBase mature

microRNAs (5):
hsa-miR-135b-3p, hsa-miR-574-5p, hsa-miR-6783-5p, hsa-miR-6824-5p, hsa-miR-6867-5p

microRNA set: TREML2
